Phenotype: increased cell size
Species: Drosophila melanogaster
Database: FlyBase phenotype annotations (phenotypic class, or the anatomical structure affected)
Description: Phenotype that is an increase in the size of cells compared to wild-type.
Identifier: FBcv:0000363
Parent terms: is a abnormal cell size
Aspect: phenotypic class

Genes whose perturbation gives this phenotype (66):
- Akh (Adipokinetic hormone): Akh<A> (adult stage) PMID:26275422
- AMPKalpha (AMP-activated protein kinase alpha subunit): AMPKα<3> (somatic clone) PMID:24337115; AMPKα<1> (somatic clone) PMID:24337115
- amz: amz<1> (somatic clone) PMID:12571111
- Arts (Artemis): Arts<null1> (oogenesis) PMID:29459709
- Atg9 (Autophagy-related 9): Atg9<d51> (adult stage, somatic clone) PMID:29144896
- ato (atonal): ato<1> (third instar larval stage) PMID:29576424
- aurB (aurora B): aurB<L27> (larval stage, recessive, somatic clone) PMID:30298781; aurB<L27> (adult stage, recessive, somatic clone) PMID:30298781
- brat (brain tumor): brat<11> (germline clone) PMID:21238926; brat<11> (somatic clone) PMID:11807032; brat<2L-150-11> (somatic clone, third instar larval stage) PMID:16564014
- Cdk1 (Cyclin-dependent kinase 1): Cdk1<A171T> (heat sensitive) PMID:12456723; Cdk1<E1-24> (pupal stage, temperature conditional) PMID:9342048; Cdk1<E1-24> (recessive, somatic clone) PMID:15110045
- Cdk4 (Cyclin-dependent kinase 4): Cdk4<3> (recessive) PMID:15514060
- chem (chem): chem<3> (embryonic stage) PMID:27920954
- COX5A (Cytochrome c oxidase subunit 5A): COX5A<tend> (larval stage, somatic clone) PMID:16326395
- ct (cut): ct<C145> (somatic clone) PMID:9342058
- CycA (Cyclin A): CycA<C8LR1> (embryonic stage) PMID:15203007
- CycD (Cyclin D): CycD<2> PMID:15514060; CycD<1> PMID:15514060
- CycE (Cyclin E): CycE<JP> (adult stage) PMID:9691043
- DAAM (Dishevelled Associated Activator of Morphogenesis): DAAM<Ex4> (embryonic stage) PMID:35563844
- dally (division abnormally delayed): dally<hs.PJ> (embryonic stage) PMID:10421371
- dia (diaphanous): dia<1> (embryonic stage) PMID:35563844; dia<js1> (larval stage) PMID:38996053
- Dis3l2 (Dis3 like 3'-5' exoribonuclease 2): Dis3l2<12> (adult stage) PMID:33370287
- DnaJ-1 (DnaJ-like-1): DnaJ-1<A> (dominant, third instar larval stage) PMID:28742844
- Dr (Drop): Dr<lacZ-Δ89> (embryonic cycle 12) PMID:9272951
- E2f1 (E2F transcription factor 1): E2f1<rM729> (somatic clone) PMID:9657151
- form3 (formin 3): form3<1> (embryonic stage) PMID:35563844
- Frl (Formin-like): Frl<59> (embryonic stage) PMID:35563844
- gig (gigas): gig<109> (recessive, somatic clone) PMID:15110045; gig<192> (somatic clone) PMID:12172555; gig<192> (recessive, somatic clone) PMID:11348591; 1 more
- Hrs (Hepatocyte growth factor regulated tyrosine kinase substrate): Hrs<D28> (somatic clone) PMID:16258546
- Hsc70-4 (Heat shock protein 70 cognate 4): Hsc70-4<Δ16> (somatic clone) PMID:16785324; Hsc70-4<e3> (somatic clone) PMID:16785324
- ifc (infertile crescent): ifc<4> (adult stage) PMID:24339790
- Iml1 (Increased minichromosome loss 1): Iml1<1> (adult stage, somatic clone) PMID:27672113
- lt (light): lt<LL07138> PMID:31194677
- lz (lozenge): lz<gal4> (third instar larval stage) PMID:28742844
- Mcm3 (Minichromosome maintenance 3): Mcm3<smu> (third instar larval stage) PMID:27283469
- Mlf (Myelodysplasia/myeloid leukemia factor): Mlf<ΔC1> (dominant, third instar larval stage) PMID:28742844
- Mnt (Mnt): Mnt<1> PMID:16055719; Mnt<2> PMID:16055719
- Myb (Myb oncogene-like): Myb<1> (pupal stage) PMID:9512517; Myb<1> (pupal stage) PMID:12834870
- ND-42 (NADH dehydrogenase (ubiquinone) 42 kDa subunit): ND-42<ninaE.GD6220> (adult stage) PMID:39187706
- Nprl2 (Nitrogen permease regulator-like 2): Nprl2<1> (adult stage, somatic clone) PMID:27672113
- Nprl3 (Nitrogen permease regulator-like 3): Nprl3<1> (adult stage, somatic clone) PMID:27672113
- p53 (p53): p53<5A-1-4> (somatic clone) PMID:24561262; p53<-ns> (somatic clone) PMID:24561262
- path (pathetic): path<KG06640> (larval stage, somatic clone) PMID:32741363
- pav (pavarotti): pav<S093413> (embryonic stage) PMID:9409832; pav<B200> (larval stage, somatic clone) PMID:15738386
- pHCl-2 (pH-sensitive chloride channel 2): pHCl-2<pTV-Cherry> (larval stage) PMID:32269334
- phyl (phyllopod): phyl<2245> (adult stage, somatic clone) PMID:29276156; phyl<2366> (adult stage, somatic clone) PMID:29276156
- polo (polo): polo<1> (spermatogenesis) PMID:9813088
- Pten (Phosphatase and tensin homolog): Pten<117> (somatic clone) PMID:12381661; Pten<117> (somatic clone, third instar larval stage) PMID:33683355; Pten<1> (recessive, somatic clone) PMID:15454083; 5 more
- qsm (quasimodo): qsm<F17fs> (pupal stage) PMID:33545042
- RabX1 (RabX1): RabX1<KG06805> (adult stage, female, somatic clone) PMID:26960923; RabX1<KG06805> (adult stage, female) PMID:26960923
- RanBPM (Ran-binding protein M): RanBPM<Δ> PMID:18762575
- Ret (Ret oncogene): Ret<MEN2B.GMR> (adult stage) PMID:20386724
- Rheb (Ras homolog enriched in brain): Rheb<EP50.084-loxP> PMID:18604198
- RpL38 (Ribosomal protein L38): RpL38<2b1> (dominant) PMID:15520262; RpL38<2b2> (dominant) PMID:15520262
- RpL5 (Ribosomal protein L5): RpL5<2d2> (dominant) PMID:15520262; RpL5<2d1> (dominant) PMID:15520262
- Sdr (Secreted decoy of InR): Sdr<1> PMID:23307869; Sdr<Df> PMID:23307869
- Shmt (Serine hydroxymethyl transferase): Shmt<m3-5> (larval stage) PMID:36896963
- Sk2 (Sphingosine kinase 2): Sk2<KG05894> (adult stage) PMID:24339790
- slmb (supernumerary limbs): slmb<crd> PMID:10996795
- smid (smallminded): smid<C161> (larval stage) PMID:9767094
- smog (smog): smog<null> (embryonic stage) PMID:35876688
- Sse (Separase): Sse<13m> (third instar larval stage) PMID:11581162
- stg (string): stg<6> (somatic clone) PMID:9657151; stg<2> (somatic clone) PMID:9657151; stg<AR2> (embryonic stage, recessive) PMID:14993190
- Tace (tace): Tace<1> (adult stage) PMID:32715522
- Tsc1 (Tsc1): Tsc1<unspecified> (recessive, somatic clone) PMID:11348591; Tsc1<29> (cell autonomous, somatic clone) PMID:11390358; Tsc1<L115R> (recessive, somatic clone) PMID:15454083; 7 more
- tum (tumbleweed): tum<347> (larval stage, somatic clone) PMID:15738386
- Vps13D (Vacuolar protein sorting 13D): Vps13D<MI11101> (pupal stage, somatic clone) PMID:29307555
- wg (wingless): wg<l-8> (recessive) PMID:10924470
